Gata1-Fog1-MeCP1 complex (mouse)
Mus musculus, Enrichr library CORUM

Set type: subunits of a protein complex or assembly
Resource: http://mips.helmholtz-muenchen.de/genre/proj/corum/

Genes (13):
- Mbd2 (methyl-CpG binding domain protein 2)
- Mta2 (metastasis-associated gene family, member 2)
- Mbd3 (methyl-CpG binding domain protein 3)
- Chd4 (chromodomain helicase DNA binding protein 4)
- Rbbp4 (retinoblastoma binding protein 4, chromatin remodeling factor)
- Zfpm1 (zinc finger protein, multitype 1)
- Gatad2b (GATA zinc finger domain containing 2B)
- Hdac2 (histone deacetylase 2)
- Mta3 (metastasis associated 3)
- Gm4864 (predicted gene 4864)
- Mta1 (metastasis associated 1)
- Rbbp7 (retinoblastoma binding protein 7, chromatin remodeling factor)
- Gata1 (GATA binding protein 1)
